GOBP_MITOCHONDRIAL_RNA_3_END_PROCESSING
Homo sapiens, MSigDB 2026.2.Hs, GO biological process

mitochondrial RNA 3'-end processing

Exact source: GO:0000965

Members (9):
ANGEL1 ANGEL2 ELAC2 HSD17B10 MTPAP PNPT1 SUPV3L1 TRMT10C TRNT1
